Organism: Candida parapsilosis CDC317
Source: Gene Ontology annotations
Aspect: biological process
Evidence codes: IEA electronic annotation

Genes annotated directly (1):
- GCV2: acts upstream of or within, IEA

Further genes annotated to more specific terms (5):
- SHM2
- SHM1
- GCV3
- DFR1 (dihydrofolate reductase)
- GCV1

GO term: glycine metabolic process
The chemical reactions and pathways involving glycine, aminoethanoic acid.
Identifier: GO:0006544
Synonyms: glycine metabolism
Parent terms: is a proteinogenic amino acid metabolic process
Child terms with annotated genes: glycine biosynthetic process (3); glycine catabolic process (3)
